# cyclic-GMP-AMP transmembrane transporter activity (GO:0140360)

Organism: Homo sapiens
Source: miEAA, GO Annotations indirect mature

microRNAs (27):
hsa-let-7b-5p, hsa-let-7e-5p, hsa-miR-1-3p, hsa-miR-1250-3p, hsa-miR-125b-5p, hsa-miR-1305, hsa-miR-149-5p, hsa-miR-16-5p, hsa-miR-184, hsa-miR-191-5p, hsa-miR-193b-3p, hsa-miR-208a-5p, hsa-miR-208b-5p, hsa-miR-330-3p, hsa-miR-335-5p, hsa-miR-33a-5p, hsa-miR-3613-3p, hsa-miR-4422, hsa-miR-4668-5p, hsa-miR-4694-3p, hsa-miR-4719, hsa-miR-4804-5p, hsa-miR-484, hsa-miR-548e-5p, hsa-miR-607,
hsa-miR-6715a-3p, hsa-miR-93-5p
